Disease: pituitary gland disease
Species: Homo sapiens
Database: Alliance of Genome Resources disease annotations
Description: An endocrine system disease that is located in the pituitary gland.
Identifier: DOID:53
Synonyms: Adenohypophyseal Disease; adenohypophyseal diseases; Anterior Pituitary Disease; anterior pituitary diseases; Hypophyseal Disorder; hypophyseal disorders
Parent terms: is a hypothalamic disease; is a endocrine system disease
Child terms with annotated genes: isolated growth hormone deficiency type IB (2); hyperpituitarism (16); inappropriate ADH syndrome (1); Pituitary Neoplasms (18); hypopituitarism (33); diabetes insipidus (22)
Evidence codes: IAGP association of genotype and phenotype; IDA direct assay; IEA electronic annotation; IEP expression pattern; IMP mutant phenotype

Associated genes (13):
- ESR2 (estrogen receptor 2): marker, IEP PMID:11081187
- GHRH (growth hormone releasing hormone): implicated, IMP PMID:1425411
- GNAS (GNAS complex locus): implicated, IAGP PMID:2549426
- HNRNPK (heterogeneous nuclear ribonucleoprotein K): marker via orthology, IEA based on Hnrnpk (Rno)
- IL6ST (interleukin 6 cytokine family signal transducer): implicated via orthology, IEA based on Il6st (Rno)
- MEN1 (menin 1): implicated, IDA PMID:12030908
- POU1F1 (POU class 1 homeobox 1): implicated, IAGP PMID:1302000
- PRKCA (protein kinase C alpha): implicated, IAGP PMID:8077302
- PTTG1 (PTTG1 regulator of sister chromatid separation, securin): implicated via orthology, IEA based on Pttg1 (Rno)
- PTTG2 (pituitary tumor-transforming 2): implicated via orthology, IEA based on Pttg1 (Rno)
- PTTG3P (pituitary tumor-transforming 3, pseudogene): implicated via orthology, IEA based on Pttg1 (Rno)
- RB1 (RB transcriptional corepressor 1): marker via orthology, IEA based on Rb1 (Rno)
- SRSF1 (serine and arginine rich splicing factor 1): marker, IEP PMID:23462647

Further genes annotated to more specific terms (83):
ABCC3 AIP AQP2 AQP3 AVP AVPR1B AVPR2 BGLAP BMP4 BTK CDH23 CDKN1A CDKN1B CEBPD CISD2 CLCNKA CLCNKB CSH1 CSH2 CSHL1 CYFIP1 DNA2 DNMT3A DRD2 EIF2S3
EIF2S3B GDNF GH1 GH2 GHR GHRHR GHSR GLI2 GPC3 GPR101 GRK2 GRN HAS2 HESX1 HID1 HPGD HSD3B1 HSD3B2 IGFALS LHX3 LHX4 MAGEL2 MAPT MT-ND1 MTHFR
MYC NPY5R OTX2 PGR PRL PRLR PROP1 PRPS1 PRPS1L1 PRPS2 PTGS2 RNF40 RNPC3 ROBO1 SCG5 SCNN1A SDHA SIRT1 SLC4A4 SLC6A3 SMPD3 SOX1 SOX3 SPAG17 SRD5A1
SRD5A2 STIM1 TBX19 TG TH UOX USP8 WFS1
